Organism: Homo sapiens
Source: Rat Genome Database disease ontology annotations
Evidence codes: IAGP association of genotype and phenotype

Genes annotated directly (1):
- NR2E3 (nuclear receptor subfamily 2 group E member 3): IAGP from ClinVar; IAGP from OMIM; IAGP from ClinVar PMID:10655056; 2 more

Disease: enhanced S-cone syndrome 1
A retinal disease that is characterized by increased sensitivity to blue light; perception of blue light is mediated by what is normally the least populous cone photoreceptor subtype, the S (short wavelength, blue) cones and suffer visual loss, with night blindness occurring from early in life, varying degrees of L (long, red)- and M (middle, green)-cone vision, and retinal degeneration that has material basis in homozygous or compound heterozygous mutation in the nuclear receptor gene NR2E3 on chromosome 15q23.
Identifier: DOID:0061231
Synonyms: ESCS1
Parent terms: is a enhanced S-cone syndrome
